Organism: Homo sapiens
Source: Harmonizome dataset HMDB Metabolites of Enzymes
Set type: metabolite
Association: protein-metabolite associations by manual literature curation
Measurement: association by literature curation

Genes (77):
ABCB4, APOA5, ARFGAP1, ATP10A, ATP10B, ATP10D, ATP11A, ATP11B, ATP11C, ATP8A1, ATP8A2, ATP8B1, ATP8B2, ATP8B3, ATP8B4, ATP9A, BDH1, CEPT1, CHKA, CHPT1, CLC, LCAT, LPCAT1, LPCAT2, LPCAT3,
LRAT, LYPLA1, LYPLA2, MOGAT2, PCTP, PCYT1A, PCYT1B, PEBP1, PEBP4, PEMT, PITPNA, PITPNB, PITPNM1, PITPNM2, PITPNM3, PLA2G10, PLA2G12A, PLA2G12B, PLA2G15, PLA2G1B, PLA2G2A, PLA2G2C, PLA2G2D, PLA2G2E, PLA2G2F,
PLA2G3, PLA2G4A, PLA2G4B, PLA2G4C, PLA2G4D, PLA2G4E, PLA2G4F, PLA2G5, PLA2G6, PLB1, PLCD3, PLD1, PLD2, PLD3, PLD4, PLD6, PLSCR1, PLSCR2, PLSCR3, PLSCR4, PLSCR5, PLTP, PNPLA6, PTDSS1, SCGB1A1,
SGMS1, SGMS2

Set: PC(22:6(4Z,7Z,10Z,13Z,16Z,19Z)/20:4(5Z,8Z,11Z,14Z))
Link: http://www.hmdb.ca/metabolites/HMDB08739
